Organism: Mus musculus
Source: CellMarker 2.0
Tissue: Muscle
Condition: normal

Marker genes (1):
- Acta2 (actin alpha 2, smooth muscle, aorta): experiment (PMID 32820662)

Cell type: Myofibroblast, Muscle
Cell Ontology: CL:0000186
Papers: Reservoir of Fibroblasts Promotes Recovery From Limb Ischemia. Circulation 2020 (PMID 32820662)
